Bone_deNigris08_118genes
Homo sapiens, GeneSigDB

Table 1. Gene expression of deleted YY1 cells versus SaOs-2 wild-type cells

Tissue: Bone
Study organism: Human
Platform: affy_U133Plus2
Source paper: PMID 18339860, Table11

Genes (110):
- MPHOSPH9 (M-phase phosphoprotein 9)
- PKN2 (protein kinase N2)
- NRP1 (neuropilin 1)
- TACSTD2 (tumor associated calcium signal transducer 2)
- SOCS5 (suppressor of cytokine signaling 5)
- ARIH1 (ariadne RBR E3 ubiquitin protein ligase 1)
- BARD1 (BRCA1 associated RING domain 1)
- EPS8 (EGFR pathway substrate 8, signaling adaptor)
- PDHA1 (pyruvate dehydrogenase E1 subunit alpha 1)
- TAGLN2 (transgelin 2)
- FN1 (fibronectin 1)
- TTK (TTK protein kinase)
- RASA1 (RAS p21 protein activator 1)
- RBBP8 (RB binding protein 8, endonuclease)
- FAS (Fas cell surface death receptor)
- AGGF1 (angiogenic factor with G-patch and FHA domains 1)
- EPHA3 (EPH receptor A3)
- CDK1 (cyclin dependent kinase 1)
- ANXA1 (annexin A1)
- RAB6A (RAB6A, member RAS oncogene family)
- NPY (neuropeptide Y)
- ENC1 (ectodermal-neural cortex 1)
- CHIT1 (chitinase 1)
- H4C12 (H4 clustered histone 12)
- PTP4A1 (protein tyrosine phosphatase 4A1)
- IFT57 (intraflagellar transport 57)
- SMNDC1 (survival motor neuron domain containing 1)
- BTG4 (BTG anti-proliferation factor 4)
- APC (APC regulator of Wnt signaling pathway)
- PRKACB (protein kinase cAMP-activated catalytic subunit beta)
- L3MBTL1 (L3MBTL histone methyl-lysine binding protein 1)
- CCNG1 (cyclin G1)
- CDC27 (cell division cycle 27)
- HNRNPH1 (heterogeneous nuclear ribonucleoprotein H1)
- ERBIN (erbb2 interacting protein)
- DAPK2 (death associated protein kinase 2)
- HNRNPC (heterogeneous nuclear ribonucleoprotein C)
- EMP1 (epithelial membrane protein 1)
- ITGA4 (integrin subunit alpha 4)
- HIF1A (hypoxia inducible factor 1 subunit alpha)
- OSMR (oncostatin M receptor)
- INHBA (inhibin subunit beta A)
- CYLD (CYLD lysine 63 deubiquitinase)
- SNX3 (sorting nexin 3)
- PNN (pinin, desmosome associated protein)
- TNFRSF11B (TNF receptor superfamily member 11b)
- LPAR1 (lysophosphatidic acid receptor 1)
- RBL2 (RB transcriptional corepressor like 2)
- ITGAV (integrin subunit alpha V)
- STAG1 (STAG1 cohesin complex component)
- NAA15 (N-alpha-acetyltransferase 15, NatA auxiliary subunit)
- IL13 (interleukin 13)
- CDKN1C (cyclin dependent kinase inhibitor 1C)
- EPAS1 (endothelial PAS domain protein 1)
- RB1 (RB transcriptional corepressor 1)
- WDR1 (WD repeat domain 1)
- NBL1 (NBL1, DAN family BMP antagonist)
- ANGPT1 (angiopoietin 1)
- CASP8AP2 (caspase 8 associated protein 2)
- PRSS16 (serine protease 16)
- GPX5 (glutathione peroxidase 5)
- WNT1 (Wnt family member 1)
- CSNK1G3 (casein kinase 1 gamma 3)
- FGF13 (fibroblast growth factor 13)
- MTSS1 (MTSS I-BAR domain containing 1)
- ECT2 (epithelial cell transforming 2)
- HIPK2 (homeodomain interacting protein kinase 2)
- MACF1 (microtubule actin crosslinking factor 1)
- MET (MET proto-oncogene, receptor tyrosine kinase)
- PRKD3 (protein kinase D3)
- HSP90B1 (heat shock protein 90 beta family member 1)
- EGF (epidermal growth factor)
- CAPZA2 (capping actin protein of muscle Z-line subunit alpha 2)
- CLIC4 (CLIC family member 4)
- RASSF3 (Ras association domain family member 3)
- RGS17 (regulator of G protein signaling 17)
- CCNL1 (cyclin L1)
- NUMA1 (nuclear mitotic apparatus protein 1)
- SEPTIN10 (septin 10)
- RBBP6 (RB binding protein 6, ubiquitin ligase)
- AC008810.1
- PAFAH1B1 (platelet activating factor acetylhydrolase 1b regulatory subunit 1)
- ERAP1 (endoplasmic reticulum aminopeptidase 1)
- TRIM31 (tripartite motif containing 31)
- CALD1 (caldesmon 1)
- DST (dystonin)
- NGFR (nerve growth factor receptor)
- CSF2 (colony stimulating factor 2)
- SRSF9 (serine and arginine rich splicing factor 9)
- EGFR (epidermal growth factor receptor)
- DNTTIP2 (deoxynucleotidyltransferase terminal interacting protein 2)
- CUL5 (cullin 5)
- RBL1 (RB transcriptional corepressor like 1)
- IL19 (interleukin 19)
- GDI2 (GDP dissociation inhibitor 2)
- BDKRB2 (bradykinin receptor B2)
- RFC1 (replication factor C subunit 1)
- TUSC3 (tumor suppressor candidate 3)
- TDRD3 (tudor domain containing 3)
- IPO7 (importin 7)
- CNR2 (cannabinoid receptor 2)
- NCOR1 (nuclear receptor corepressor 1)
- PTEN (phosphatase and tensin homolog)
- GSPT1 (G1 to S phase transition 1)
- GNA13 (G protein subunit alpha 13)
- TACC1 (transforming acidic coiled-coil containing protein 1)
- TGFB2 (transforming growth factor beta 2)
- CD2AP (CD2 associated protein)
- SMPD3 (sphingomyelin phosphodiesterase 3)
- USP16 (ubiquitin specific peptidase 16)
